Transcription factor: ZNF426 (zinc finger protein 426)
Species: Homo sapiens
Database: ChEA3 tissue library, ovary
Content: genes co-expressed with the factor in samples of this tissue

Co-expressed genes (300):
ZNF844, ZNF506, RPAP2, NOPCHAP1, ADAMTSL3, AGO3, ZNF791, ZNF440, YIPF4, RASEF, KIAA1328, ZNF561, PCDHA4, CDKL5, STK33, MIPOL1, BLOC1S6, ZNF273, ASTN2, ZNF26, FRK, SLC35E3, ZNF268, CYB5R5, TBC1D8B,
HELB, CLN5, TOR1AIP2, HNRNPA1P54, FAM221A, ODF2L, MAB21L3, SOD2, FSIP2, ZBTB25, FAM228B, IGHVII-30-43, FAM241A, CCDC125, KLRD1, SSTR2, ZNF562, C12orf76, ZNF101, ZBTB8A, TOGARAM2, HLA-DQA1, ZNF557, OPHN1, CCDC122,
GNRHR2, ASB3, ZNF43, NUPR1, UBXN2A, RP11-814E24.1, LRRC57, ZNF627, ADAMTS4, SAG, ZC3H11D, MYLK3, MORC4, WDPCP, RP11-124L9.2, HOOK3, CTD-2192J16.20, TAF8, METTL2B, GABPB2, LCLAT1, MRPL42, ZNF445, AP4S1, NECTIN4-AS1,
EPB41L4A, AC092933.4, ZNF66, CTD-2557P19.4, MTRFR, APOL4, AL691477.1, ZNF681, NEGR1, RP11-484L7.2, MROH7, ZNF124, CYSLTR1, TRIM72, HINFP, TMEM45A, ARMC10, BORCS8, INTU, ZNF585B, MED28, AC093826.1, ATP9B, PEAK1, SCAI,
ZNF490, ZNF766, MPV17L, AC007347.1, ZSCAN30, RP11-74M13.4, ALG11, ZNF493, SFT2D2, SMAD2, SLC1A6, TMEM212, TSPAN10, KANSL1L, CA5A, ZNF100, AC073065.3, ZNF559, AC009060.1, AL596220.1, ACTR3BP2, RO60, MTND5P17, KLHL24, KPNA5,
ZNF397, RP11-361M4.1, PDE12, TRIM38, ZNF121, CCDC169, DPPA4, ZC3H8, DNAJC10, ABCC9, ZNF136, SKINT1L, DUSP19, L2HGDH, BTBD19, PEX26, ZNF765, CFAP69, AC144838.2, CT476828.21, CT476828.5, ZNF626, H2BC26, RILPL2, LYRM7,
AC073657.1, FGF13, PCDHGA6, RPS6KA5, CACNA1A, SLC38A6, C4orf36, BTBD7P1, MTND2P22, PPP1R26P3, C17orf75, TMEM106B, ZNF382, NDUFV3, ABRAXAS1, ATXN3, TCAF2, SERTAD4BP, ZNF556, PPIP5K2, CCL5, MTCYBP15, ZNF708, AL354828.2, PCSK5,
KCNK6, ZNF321P, CTB-159G17.3, REXO1L1P, TIGD1, HBP1, TMEM192, ZNF519, CCT6B, ZNF266, MTND2P20, SENP7, RP11-536C10.3, TRAPPC2, ORAI2, NEDD4, TRMT9B, TCEANC2, ZNF431, CEP43, ZNF37BP, POLR1HASP, RP11-111M22.2, SEPTIN7P2, SPATA31E2P,
MTCO1P49, CCNT2P1, IGHVII-20-3, NOL9, RP11-286N22.8, RP11-59E19.3, ZNF471, CYB5R4, ZNF829, AC004824.1, AC004824.2, AC008072.1, KCNE4, DMAC2L, PLEKHA3, MTND5P18, ZC3H6, CYP3A5, ZNF649, RP11-68E19.1, GK5, PIPSL, IQCF3, AC131263.1, RP11-234B24.5,
CASP10, TSLIG3C, CYP20A1, SLC9A4, PDE4C, TACC2, PHC3, AC008565.1, POU2AF1, SENP5, ADAM32, NANOG, PUS7L, ZNF788P, ZNF429, ZNF7, CT476828.20, ZNF93, ACADSB, H2AC6, AC073333.1, ZNF8, VSTM4, MDM4, DUX4L19,
CSTPP1, OR7E16P, PLCG2, IFT38, SLC33A1, SLC16A10, TRAPPC3L, ZNF280D, MTND5P23, UNC80, ZNF546, SLC4A1APP2, ZNF430, LRMDA, KCNB1, HERC4, EFCAB11, SDCCAG8, AC018717.2, ZKSCAN3, NPM1P40, ZNF283, PIAS2, KCNJ6, IFT81,
ZYG11B, PPEF2, MTND2P33, EPC1, CTA-369K23.1, TMEM67, LSM8, ZNF587, CTD-2245F17.3, SSBP2, RP11-153I24.5, RP11-335L23.2, MTND5P29, CHP2, ASB4, SGO1P2, DNAL1, MPTX1, RP11-1217F2.17, AC090154.1, LSAMP, PIK3C3, ZNF670-ZNF695, ZNF678, RP11-68D16.2
